Organism: Sus scrofa
Source: miEAA, miRBase Seed family mature

microRNAs (1):
- ssc-miR-493-5p

microRNA set: UGUACAU
